GO0071625 vocalization behavior
Homo sapiens, miEAA, miRWalk GO mature

microRNAs (8):
hsa-miR-148b-3p, hsa-miR-26b-5p, hsa-miR-16-5p, hsa-miR-335-5p, hsa-miR-99b-5p, hsa-miR-218-5p, hsa-let-7e-5p, hsa-miR-196a-5p
